# GOCC_CENTRAL_ELEMENT

Organism: Homo sapiens
Source: MSigDB 2026.2.Hs, GO cellular component

central element

Members (7):
- C14orf39 (chromosome 14 open reading frame 39)
- SYCE1 (synaptonemal complex central element protein 1)
- SYCE2 (synaptonemal complex central element protein 2)
- SYCE3 (synaptonemal complex central element protein 3)
- SYCP1 (synaptonemal complex protein 1)
- TEX11 (testis expressed 11)
- TEX12 (testis expressed 12)

Exact source: GO:0000801
